# adrenal chromaffin cell differentiation

Organism: Rattus norvegicus
Source: Gene Ontology annotations
Aspect: biological process
Evidence codes: ISO sequence orthology

The process in which a relatively unspecialized cell acquires specialized structural and/or functional features of an adrenal chromaffin cell. An adrenal chromaffin cell is a neuroendocrine cell that stores epinephrine secretory vesicles.

Genes annotated directly (2):
- Ascl1 (achaete-scute family bHLH transcription factor 1): acts upstream of or within, ISO
- Insm1 (INSM transcriptional repressor 1): involved in, ISO

Identifier: GO:0061104
Parent terms: is a glandular epithelial cell differentiation; is a neuroendocrine cell differentiation; part of adrenal gland development
